Pentose Phosphate Pathway
Rattus norvegicus, PathWhiz, Enrichment Map gene sets

Identifier: PW088490
Note: members projected from human orthologs

Genes (12):
- Tktl2 (transketolase-like 2)
- Pfkp (phosphofructokinase, platelet)
- Fbp1 (fructose-bisphosphatase 1)
- Aldoart2 (aldolase 1 A, retrogene 2)
- Gpi (glucose-6-phosphate isomerase)
- Rpe (ribulose-5-phosphate-3-epimerase)
- Pgm1 (phosphoglucomutase 1)
- G6pd (glucose-6-phosphate dehydrogenase)
- Rbks (ribokinase)
- Rpia (ribose 5-phosphate isomerase A)
- Prps1 (phosphoribosyl pyrophosphate synthetase 1)
- Taldo1 (transaldolase 1)
